GO0045040 protein import into mitochondrial outer membrane
Rattus norvegicus, miEAA, miRWalk GO mature

microRNAs (1):
rno-miR-1-3p
